Organism: Xenopus tropicalis
Source: Alliance of Genome Resources disease annotations
Evidence codes: IEA electronic annotation

Associated genes (16):
- tlr2 (toll like receptor 2): implicated via orthology, IEA based on Tlr2 (Rno)
- LOC100489735 (matrix metalloproteinase-18): implicated via orthology, IEA based on MMP3 (Hsa)
- vcam1 (vascular cell adhesion molecule 1): implicated via orthology, IEA based on Vcam1 (Rno)
- fabp2 (fatty acid binding protein 2): implicated via orthology, IEA based on FABP2 (Hsa)
- mfn2 (mitofusin 2): implicated via orthology, IEA based on Mfn2 (Rno)
- il10 (interleukin 10): implicated via orthology, IEA based on IL10 (Hsa)
- pla2g7 (phospholipase A2 group VII): marker via orthology, IEA based on PLA2G7 (Hsa)
- mmp1 (matrix metallopeptidase 1): implicated via orthology, IEA based on MMP1 (Hsa)
- plg (plasminogen): marker via orthology, IEA based on LPA (Hsa)
- ptgis (prostaglandin I2 (prostacyclin) synthase): implicated via orthology, IEA based on PTGIS (Hsa)
- f2 (coagulation factor II, thrombin): implicated via orthology, IEA based on F2 (Hsa)
- LOC100488960 (metallothionein): implicated via orthology, IEA based on MT2A (Hsa)
- LOC100491214 (matrix metalloproteinase-18): implicated via orthology, IEA based on MMP3 (Hsa)
- mthfr (methylenetetrahydrofolate reductase (NAD(P)H)): implicated via orthology, IEA based on MTHFR (Hsa)
- cnp (2',3'-cyclic nucleotide 3' phosphodiesterase): implicated via orthology, IEA based on Cnp (Rno)
- LOC100485927 (toll-like receptor 2 type-2): implicated via orthology, IEA based on Tlr2 (Rno)

Disease: carotid stenosis
Narrowing or stricture of any part of the CAROTID ARTERIES, most often due to atherosclerotic plaque formation. Ulcerations may form in atherosclerotic plaques and induce THROMBUS formation. Platelet or cholesterol emboli may arise from stenotic carotid lesions and induce a TRANSIENT ISCHEMIC ATTACK; CEREBROVASCULAR ACCIDENT; or temporary blindness (AMAUROSIS FUGAX). (From Adams et al., Principles of Neurology, 6th ed, pp 822-3)
Identifier: DOID:13001
Synonyms: Carotid Artery Narrowing; Carotid Artery Narrowings; Carotid Artery Plaque; Carotid Artery Plaques; Carotid Artery Stenoses; Carotid Artery Stenosis
Parent terms: is a carotid artery disease; is a Arterial Occlusive Diseases
